Organism: Homo sapiens
Source: Harmonizome dataset GO Cellular Component Annotations 2023
Set type: cellular component
Association: gene-cellular component associations from curated gene annotations
Measurement: association by literature curation

Genes (16):
RAB38, SLC45A2, OCA2, MREG, TPCN2, TYR, RAB27A, PMEL, TYRP1, ABCB6, GPR143, BACE2, ATP7A, RAB32, DCT, TH

Gene list: melanosome membrane
The lipid bilayer surrounding a melanosome. (Gene Ontology, GO_0033162)
Link: http://amigo.geneontology.org/amigo/term/GO:0033162
